CHRNA9 (Homo sapiens): relations recorded in MSigDB transcription factor motif sets

CHRNA9 has its expression controlled by HMGA1; HNF1A; LEF1; TCF4.